Organism: Homo sapiens
Source: Enrichr library Azimuth 2023
Set type: marker genes of a cell type
Resource: https://azimuth.hubmapconsortium.org/

Genes (9):
- ACTA2 (actin alpha 2, smooth muscle)
- C11orf96 (chromosome 11 open reading frame 96)
- CALD1 (caldesmon 1)
- COXFA4L2 (cytochrome c oxidase hypoxia associated subunit FA4L2)
- FRZB (frizzled related protein)
- GPX3 (glutathione peroxidase 3)
- MYH11 (myosin heavy chain 11)
- NOTCH3 (notch receptor 3)
- TPM1 (tropomyosin 1)

Set: Liver-L2-Myofibroblast
